# PD242812

Organism: Homo sapiens
Source: Probes & Drugs

Targets (5):
- ADORA1 (adenosine A1 receptor): biochemical pActivity 5.42
- ADORA2A (adenosine A2a receptor): biochemical pActivity 4.73
- PARP1 (poly(ADP-ribose) polymerase 1): biochemical pActivity 5.54; cellular pActivity 4.68
- TNKS (tankyrase): biochemical pActivity 6.54; cellular pActivity 6.23
- TNKS2 (tankyrase 2): cellular pActivity 5.96
